# hsa-miR-411

Organism: Homo sapiens
Source: Harmonizome dataset TargetScan Predicted Nonconserved microRNA Targets
Set type: microRNA
Association: target gene-microRNA associations predicted using nonconserved miRNA seed sequences
Measurement: association by computational motif search

microRNA 411. microRNAs (miRNAs) are short (20-24 nt) non-coding RNAs that are involved in post-transcriptional regulation of gene expression in multicellular organisms by affecting both the stability and translation of mRNAs. miRNAs are transcribed by RNA polymerase II as part of capped and polyadenylated primary transcripts (pri-miRNAs) that can be either protein-coding or non-coding. The primary transcript is cleaved by the Drosha ribonuclease III enzyme to produce an approximately 70-nt stem-loop precursor miRNA (pre-miRNA), which is further cleaved by the cytoplasmic Dicer ribonuclease to generate the mature miRNA and antisense miRNA star (miRNA*) products. The mature miRNA is incorporated into a RNA-induced silencing complex (RISC), which recognizes target mRNAs through imperfect base pairing with the miRNA and most commonly results in translational inhibition or destabilization of the target mRNA. The RefSeq represents the predicted microRNA stem-loop. [provided by RefSeq, Sep 2009] (NCBI Entrez Gene Database, 693121)

Genes (369):
HSP90AA1, NR3C1, GTPBP8, DDHD2, BNIP3, GPR65, EIF1AX, ACSBG2, CCPG1, ZNF148, HNRNPH1, PM20D2, TMT1A, MICB, UQCRQ, CPT1A, JAGN1, NXPE4, ZNF551, GGA1, SKAP2, MRPS25, GTF3C3, ALDH3A2, NHSL1,
UQCC6, STK17A, PAQR8, MMP13, HSDL2, RHOQ, GRM3, SULT4A1, SLC35A1, KIAA1614, GKAP1, KCNQ5, C14orf119, ZBTB46, CADM2, TCHHL1, WASF1, MITD1, ELFN1, TRIM37, PRELID2, C11orf21, KNSTRN, SLC16A12, CYBRD1,
NABP2, TDRD5, BTBD19, EXO1, ZNF561-AS1, IFIT2, MAP3K1, KIAA1143, CAMK1D, BKGD, PCDHB4, KLRD1, LPP, CD226, GPA33, NRBP1, TARBP2, ARAP2, TUBB2B, CENPC, FBXO33, ZNF721, ZNF680, PRKCH, SEPTIN14,
CRBN, ZNF287, FEM1C, SP100, DNAJB12, POLR1A, MAP4K4, TLL1, PGAM5, ELMO2, PCDHA9, ATP2C1, KCNIP4, OLA1, ATF1, TBC1D12, SVEP1, MIR205HG, REEP5, RCC2, CKAP2, SLCO1C1, GCFC2, LOC100533997, VCPIP1,
NEMF, ARRDC3, YME1L1, ZSCAN30, ATG12, ZNF567, MAGEA5P, MARF1, MAL2, HDX, MYO3B, ITGBL1, GLYATL3, ISY1, AUTS2, SYNC, TMEM267, MSL1, TDRP, DNAJC19, TNPO1, ELMOD2, SCML1, PBLD, INTS4,
SLC44A5, SLC4A7, ENKUR, ZFYVE21, DBF4, SLC25A27, CCDC71, LY75, PLA2G4C, MLLT11, IL22RA2, PDCD2, LRRFIP1, USP34, PLPP4, MSS51, C9orf72, FOXD4L4, PCDHA7, PCDHA8, FOXD4L5, MGAT4A, MAGED1, PCDHA4, PTGS2,
SDHAF1, PCDHA1, PCDHA5, SS18L2, PCDHA13, PCDHA3, AUH, PCDHA2, PCDHAC2, IL19, USP25, PCDHAC1, FYB1, TBL2, PCDHA10, PCDHA11, ABT1, PCDHA6, PCDHA12, AKAIN1, LARS1, CLCC1, TRIM4, GJB2, MTHFS,
CNEP1R1, PAWR, CACNB4, VPS13B, CHM, PRR23C, PDE8A, ST20-MTHFS, BBS10, CDS1, SVIP, TLCD4, POLR2C, HMMR, LRRC19, DSCR4, DDX21, TM4SF1, ZNF280C, MOB1A, TMCC3, MMD, AKAP5, ATP5PB, CWF19L2,
ABCC9, PPM1B, E2F3, YOD1, PLEKHA2, TMEM71, SPATA12, FGF9, BCL2L14, ADAMTS19, PRKD3, ERMAP, BTBD7, RNF2, TRIM55, ARL6IP6, SEL1L, MAGEF1, ASCC3, CNPY4, MAPKBP1, LUZP2, HHIPL2, KIAA1191, SLC12A4,
SANBR, HNRNPC, LHFPL3, CTAGE1, SMIM24, PIK3R6, DTL, NT5C3B, PRKCQ, CCR1, MB21D2, ZNF81, PGR, ADAM12, CA13, GNAO1, GLYAT, WNT4, CYLD, NPC1, TCAF1, CSNK1E, SAMD9, FAM133B, SH3BP5,
CHRNA1, PATL1, KIR3DL3, DNA2, CLTB, TFPI, ARHGAP18, TLE4, RIIAD1, CCDC184, NSUN7, UXS1, SLC6A16, SRSF10, MTMR4, DUSP1, GADD45A, GOLGA7B, PRPF38B, TVP23B, TVP23C, PMP2, GABRG1, CDC42SE2, WSB1,
CEACAM6, KAT2B, MED21, TBC1D8B, KIR3DS1, AKAP11, ADIPOQ, ZSCAN23, KPNA1, LANCL2, KIR2DL4, FXR1, CDC50A, FCMR, DNAAF5, TFEC, GDAP2, SOX11, CCNT2, MAGEE2, RNF8, DAAM2, IL33, SPEF2, FAM217B,
MAN2A2, KIR2DL5A, KIR2DL5B, RIT1, UFL1, CD274, RPP14, MEGF8, HOXA13, GK5, VWA3A, MARCHF9, RGPD1, EAF1, RAPGEF6, KIR2DL1, KIR2DL2, KIR2DL3, ADTRP, IQCF2, TGFBRAP1, SMIM7, GCOM1, RAB9B, L1CAM,
ADGRF4, NDRG3, DPP10, SETDB2, S100PBP, LCE1A, SCML2, APC, KIR2DS5, KIR3DL1, MRRF, MRPL42, SPATA8, PCDH1, IPO7, FBXL3, LRRC57, USP37, CYTH4, SUCLG1, HLTF, FRMD7, CALM1, PARVA, RFX5,
RALGDS, KANSL3, ALKBH3, PPBP, TOPORS, HCFC2, SAMD5, COG5, SDC2, SYT16, HADH, TRPA1, TMEM65, DNAJB9, ABHD16A, CCDC91, USP45, SLC38A3, NEDD8

Link: http://www.targetscan.org/cgi-bin/targetscan/vert_70/targetscan.cgi?mirg=hsa-miR-411
